Organism: Homo sapiens
Source: Enrichr library GWAS Catalog 2025
Set type: genes mapped to variants associated with a trait
Resource: https://www.ebi.ac.uk/gwas

Genes (17):
ADGRL2, APBA2, CADM2, CIBAR1, COX10, CSMD3, EGR2, FBN2, MIS18A, MSRB3, NRXN1, PCDH18, PTPRD, SLA, SLC39A10, TCERG1L, TG

Set: TEMPERAMENT
